Organism: Caenorhabditis elegans
Source: WormEnrichr library RNAi Phenotypes WormBase 2018
Set type: genes associated with a phenotype

Genes (30):
- acs-3 (Long-chain-fatty-acid--CoA ligase)
- atln-1 (GB1/RHD3-type G domain-containing protein)
- atn-1 (Alpha-actinin, sarcomeric)
- ima-2 (Importin subunit alpha-2)
- imb-1 (Importin N-terminal domain-containing protein)
- lmn-1 (Lamin-1)
- mel-28 (Protein mel-28)
- memi-1 (MEiosis-to-MItosis transition associated)
- memi-2 (MEiosis-to-MItosis transition associated)
- memi-3 (MEiosis-to-MItosis transition associated)
- npp-1 (Nucleoporin Nup54 alpha-helical domain-containing protein)
- npp-10 (Nuclear pore complex protein Nup98)
- npp-11 (Nsp1_C domain-containing protein)
- npp-13 (Nuclear pore protein)
- npp-19 (Nucleoporin NUP35)
- npp-2 (Nuclear pore complex protein Nup85)
- npp-22 (Nucleoporin ndc-1)
- npp-4 (Nucleoporin p58/p45)
- npp-6 (NUP160 middle TPR domain-containing protein)
- npp-7 (RanBP2-type domain-containing protein)
- npp-8 (Nucleoporin Nup133/Nup155-like C-terminal domain-containing protein;Nucleoporin Nup133/Nup155-like N-terminal domain-containing protein;Nucleoporin_N domain-containing protein)
- npp-9 (Nuclear Pore complex Protein)
- ooc-5 (Torsin-like protein)
- ran-1 (GTP-binding nuclear protein ran-1)
- ran-2 (Ran GTPase-activating protein 2)
- ran-3 (Regulator of chromosome condensation)
- ran-4 (putative nuclear transport factor 2)
- samp-1 (Transmembrane protein 201 homolog)
- spcs-1 (Signal peptidase complex subunit 1)
- xpo-2 (Exportin-2;Exportin-2 C-terminal domain-containing protein)

Set: pronuclear nuclear appearance defective early emb WBPhenotype:0001034
